Organism: Rattus norvegicus
Source: miEAA, miRBase Seed family mature

microRNAs (1):
rno-miR-3584-5p

microRNA set: GGAGGAG
